H3K9me3 Rectal Mucosa
Homo sapiens, Enrichr library Epigenomics Roadmap HM ChIP-seq

Set type: genes marked by a histone modification in a cell type, from ChIP-seq
Resource: http://www.roadmapepigenomics.org/

Genes (61):
- ARHGAP39 (Rho GTPase activating protein 39)
- CDC27 (cell division cycle 27)
- DCAF8L1 (DDB1 and CUL4 associated factor 8 like 1)
- DCAF8L2 (DDB1 and CUL4 associated factor 8 like 2)
- FAAH (fatty acid amide hydrolase)
- FEM1C (fem-1 homolog C)
- FLRT2 (fibronectin leucine rich transmembrane protein 2)
- HYDIN (HYDIN axonemal central pair apparatus protein)
- KLF14 (KLF transcription factor 14)
- KRTAP11-1 (keratin associated protein 11-1)
- KRTAP20-2 (keratin associated protein 20-2)
- MCC (MCC regulator of Wnt signaling pathway)
- MIR127 (microRNA 127)
- MIR135A2 (microRNA 135a-2)
- MSL3 (MSL complex subunit 3)
- MSL3B (MSL complex subunit 3B)
- NKX3-2 (NK3 homeobox 2)
- OLIG3 (oligodendrocyte transcription factor 3)
- OR10H3 (olfactory receptor family 10 subfamily H member 3)
- OR10H4 (olfactory receptor family 10 subfamily H member 4)
- OR2L2 (olfactory receptor family 2 subfamily L member 2)
- OR2L3 (olfactory receptor family 2 subfamily L member 3)
- OR2L5 (olfactory receptor family 2 subfamily L member 5)
- OR2L8 (olfactory receptor family 2 subfamily L member 8)
- OR2M2 (olfactory receptor family 2 subfamily M member 2)
- OR2M3 (olfactory receptor family 2 subfamily M member 3)
- OR2M5 (olfactory receptor family 2 subfamily M member 5)
- OR2M7 (olfactory receptor family 2 subfamily M member 7)
- OR2T29 (olfactory receptor family 2 subfamily T member 29)
- OR2T4 (olfactory receptor family 2 subfamily T member 4)
- OR2T5 (olfactory receptor family 2 subfamily T member 5)
- OR4A5 (olfactory receptor family 4 subfamily A member 5)
- OR4A8 (olfactory receptor family 4 subfamily A member 8 (gene/pseudogene))
- OR4C6 (olfactory receptor family 4 subfamily C member 6)
- PCDHB10 (protocadherin beta 10)
- PCDHB11 (protocadherin beta 11)
- PCDHB12 (protocadherin beta 12)
- PCDHB5 (protocadherin beta 5)
- PCDHB9 (protocadherin beta 9)
- PCP4L1 (Purkinje cell protein 4 like 1)
- PRB1 (proline rich protein BstNI subfamily 1)
- PRB2 (proline rich protein BstNI subfamily 2)
- PRB3 (proline rich protein BstNI subfamily 3)
- PRB4 (proline rich protein BstNI subfamily 4)
- PRDM7 (PR/SET domain 7)
- PRDM9 (PR/SET domain 9)
- PRH1 (proline rich protein HaeIII subfamily 1)
- PRH2 (proline rich protein HaeIII subfamily 2)
- PRSS38 (serine protease 38)
- RANBP17 (RAN binding protein 17)
- RDH16 (retinol dehydrogenase 16)
- RESP18 (regulated endocrine specific protein 18)
- SDR42E1 (short chain dehydrogenase/reductase family 42E, member 1)
- SGCZ (sarcoglycan zeta)
- SHANK2 (SH3 and multiple ankyrin repeat domains 2)
- SLC7A14 (solute carrier family 7 member 14)
- SLITRK1 (SLIT and NTRK like family member 1)
- SNX16 (sorting nexin 16)
- TFAP2A (transcription factor AP-2 alpha)
- TRIM36 (tripartite motif containing 36)
- ZNF354C (zinc finger protein 354C)
